# Molluscum contagiosum virus subtype 1 MC161R (gene: MC161R)

Organism: Homo sapiens
Source: Enrichr library Virus-Host PPI P-HIPSTer 2020
Set type: human proteins that interact, or are predicted to interact, with a virus or viral protein
Resource: http://phipster.org/

Genes (67):
PSMD4 YWHAG KIR3DS1 ELAVL1 BAG3 ATM ARRB2 SUMO2 RAD23B BRCA1 TP53 TRIB3 MSN RNPS1 GRB2 EP300 YWHAH SFN CRTAM SYNCRIP PABPC1 ICOSLG YWHAQ DCC VCAM1
ESR1 STAT1 APP YWHAZ UBC CD200R1L CD28 NECTIN4 UBD VEGFB LILRB1 MYLK CSNK2A1 EZR ITGA4 YWHAE IGSF8 CD8A CTNNB1 STAT3 GSK3B B2M NECTIN1 CDK2 ERMAP
TTN SMAD3 TRB CD48 ALCAM EGFR LY9 LILRB2 SRC CD84 SDK1 YWHAB CD4 HAPLN4 FN1 SLAMF6 ARHGEF4
